Organism: Mus musculus
Source: Alliance of Genome Resources curated wild-type expression
Aspect: anatomical structure

Genes expressed here (4):
- Cd34 (CD34 antigen): (TS23, RNA in situ) PMID:21267068
- Kin (Kin17 DNA and RNA binding protein): (TS20, immunohistochemistry) PMID:2493134
- Prdm1 (PR domain containing 1, with ZNF domain): (TS21, immunohistochemistry) PMID:12204275
- Syt1 (synaptotagmin I): (TS23, RNA in situ) PMID:21267068

Structure: midgut loop epithelium
Identifier: EMAPA:17038
Parent terms: is a midgut epithelium; part of midgut loop; part of midgut loop mucosa
